Organism: Homo sapiens
Source: miEAA, miRTarBase mature

microRNAs (2):
hsa-miR-100-5p, hsa-let-7e-5p

microRNA set: DCAF6
